# PIP2(18:2(9Z,12Z)/20:0)

Organism: Homo sapiens
Source: Harmonizome dataset HMDB Metabolites of Enzymes
Set type: metabolite
Association: protein-metabolite associations by manual literature curation
Measurement: association by literature curation

Genes (80):
PIK3CG, PIGW, ATP8B1, PLCH1, ATP8B2, PREX1, PLSCR2, PITPNM1, PIK3C3, PIGA, PIGM, ATP11B, PLSCR3, PIK3CA, PTEN, PTDSS1, PIK3CD, PLEKHA8, PLSCR4, ATP10A, PLA1A, ATP8A2, ATP9A, ATP11C, PIP4P2,
PIGS, PLCB2, PLCXD1, PLCD4, PIGY, PIGU, PLCH2, PIGL, INPP5D, PIGG, PITPNB, PIGQ, PLCXD2, ATP8B3, PIGC, TPTE2, PLCG2, PITPNA, ATP10B, PIK3CB, PLCB4, PIGN, PTDSS2, PITPNC1, PLTP,
ATP8B4, CAVIN2, PLCZ1, PLCG1, PLCB1, PLCXD3, PITPNM3, PIGF, PLCD3, PIP4P1, PIGZ, ASAP1, PISD, PLSCR1, ATP11A, PIGX, ATP8A1, ATP10D, PIGH, PITPNM2, PIGB, PLSCR5, PIGV, PIGT, ACAP1,
PLCD1, INPPL1, PIGO, PLCB3, PLCE1

Link: http://www.hmdb.ca/metabolites/HMDB10103
